microRNA set: UBXN4
Species: Homo sapiens
Database: miEAA, miRTarBase mature

microRNAs (14):
- hsa-miR-367-3p
- hsa-miR-30c-5p
- hsa-miR-92a-3p
- hsa-miR-32-5p
- hsa-miR-25-3p
- hsa-miR-137-3p
- hsa-miR-30d-5p
- hsa-miR-5589-3p
- hsa-miR-92b-3p
- hsa-miR-580-5p
- hsa-miR-30e-5p
- hsa-miR-30b-5p
- hsa-miR-30a-5p
- hsa-miR-363-3p
